Organism: Rattus norvegicus
Source: Reactome, Enrichment Map gene sets
Note: members projected from human orthologs

Genes (49):
Acd, Ankrd28, Blm, Ccna1, Ccna2, Cdk2, Chtf18, Chtf8, Ctc1, Dkc1, Dna2, Dscc1, Fen1, Gar1, Lig1, Nhp2, Nop10, Pcna, Pif1, Pola1, Pola2, Pold1, Pold2, Pold3, Pold4,
Pot1, Ppp6c, Ppp6r3, Prim1, Prim2, Rfc1, Rfc2, Rfc3, Rfc4, Rfc5, Rpa1, Rpa2, Rpa3, Rtel1, Shq1, Stn1, Ten1, Terf1, Terf2, Terf2ip, Tert, Tinf2, Wrap53, Wrn

Pathway: Extension of Telomeres
Identifier: R-RNO-180786.1
